Organism: Mus musculus
Source: Enrichr library MGI Mammalian Phenotype Level 4 2024
Set type: genes associated with a phenotype
Resource: http://www.informatics.jax.org/

Genes (30):
Ankrd11, B3glct, Cdo1, Col11a2, Crkl, Ddr2, Dlx5, Dlx6, Dnmt3b, Ehmt1, Fbln1, Fgfr2, Frem1, Hbs1l, Hcfc1, Mbd5, Pax6, Pdgfra, Prdm16, Psip1, Rai1, Ror2, Rpl38, Runx2, Sall4,
Satb2, Six1, Slc10a7, Sp3, Tcof1

Set: Abnormal Nasal Bone Morphology MP:0000102
